Gene set: kinase inhibitor activity (GO:0019210)
Species: Caenorhabditis elegans
Database: WormEnrichr library GO Molecular Function AutoRIF
Set type: genes linked to the term through PubMed papers that mention both

Genes (12):
- acn-1 (Inactive angiotensin-converting enzyme-related protein)
- age-1 (Phosphatidylinositol 3-kinase age-1)
- daf-16 (Forkhead box protein O)
- daf-2 (Insulin-like receptor subunit beta;Protein kinase domain-containing protein;receptor protein-tyrosine kinase)
- efk-1 (Eukaryotic elongation factor 2 kinase)
- hsf-1 (Heat shock transcription factor hsf-1)
- let-60 (Ras protein let-60)
- lin-45 (Raf homolog serine/threonine-protein kinase)
- lrk-1 (Leucine-rich repeat serine/threonine-protein kinase 1)
- rheb-1 (GTP-binding protein Rheb homolog 1)
- rict-1 (RICTOR_N domain-containing protein;Rapamycin-insensitive companion of mTOR domain-containing protein)
- sir-2.1 (NAD-dependent protein deacetylase sir-2.1)
